Organism: Aspergillus nidulans FGSC A4
Source: Gene Ontology annotations
Aspect: biological process
Evidence codes: IBA biological aspect of ancestor; IEA electronic annotation; TAS traceable author statement

Genes annotated directly (1):
- rpl16a (ribosomal 60S subunit protein L16): involved in, IEA | acts upstream of or within, TAS PMID:11170736

Genes annotated directly: involved in, IEA (94):
AN4452-2, AN9400, ANIA_00105, ANIA_00123, ANIA_00278, ANIA_00433, ANIA_00445, ANIA_00465, ANIA_00570, ANIA_00907, ANIA_01013, ANIA_01095, ANIA_01122, ANIA_01166, ANIA_01228, ANIA_01348, ANIA_01393, ANIA_01770, ANIA_01964, ANIA_02275, ANIA_02301, ANIA_02906, ANIA_02980, ANIA_03649, ANIA_04073,
ANIA_04087, ANIA_04222, ANIA_04251, ANIA_04308, ANIA_04468, ANIA_04494, ANIA_04522, ANIA_04611, ANIA_04613, ANIA_04802, ANIA_04803, ANIA_04872, ANIA_04916, ANIA_05014, ANIA_05203, ANIA_05222, ANIA_05441, ANIA_05522, ANIA_05715, ANIA_05800, ANIA_05979, ANIA_05997, ANIA_06039, ANIA_06146, ANIA_06181,
ANIA_06302, ANIA_06500, ANIA_06563, ANIA_06564, ANIA_06629, ANIA_06632, ANIA_06651, ANIA_06679, ANIA_06843, ANIA_07003, ANIA_07354, ANIA_07449, ANIA_07701, ANIA_08176, ANIA_08224, ANIA_08705, ANIA_08712, ANIA_08856, ANIA_09097, ANIA_09157, ANIA_09465, ANIA_09468, ANIA_09469, ANIA_10161, ANIA_10205,
ANIA_10416, ANIA_10477, ANIA_10681, ANIA_10740, ANIA_11230, ANIA_11411, ANIA_11419, ANIA_11568, ANIA_11631, ANID_20013, aspf8, mrpl4, rpl17, rpl37, rps0, rps19, rps21, rsm10, S10a

Genes annotated directly: involved in, IBA; IEA (21):
- ANIA_02268 (mitochondrial 54S ribosomal protein uL5m)
- ANIA_05741 (mitochondrial 54S ribosomal protein uL24m)
- ANIA_00142 (mitochondrial 37S ribosomal protein MRPS5)
- ANIA_03413 (40S ribosomal protein uS5)
- rpL3 (ribosomal 60S subunit protein L3)
- ANIA_04794 (40S ribosomal protein eS4)
- ANIA_06083 (60S ribosomal protein uL16)
- rps23 (ribosomal 40S subunit protein S23)
- ANIA_00262 (60S ribosomal protein uL11)
- ANIA_05960 (40S ribosomal protein uS11)
- ANIA_00470 (mitochondrial 37S ribosomal protein uS7m)
- ANIA_00116 (mitochondrial 54S ribosomal protein uL11m)
- ANIA_00843 (40S ribosomal protein uS7)
- ANIA_02057 (mitochondrial nucleoid protein MNP1)
- rps1 (ribosomal 40S subunit protein S1)
- ANIA_04475 (60S ribosomal protein uL5)
- ANIA_04652 (mitochondrial 54S ribosomal protein uL22m)
- ANIA_04777 (ribosomal 40S subunit protein S27)
- ANIA_03173 (mitochondrial 37S ribosomal protein MRPS28)
- ANIA_08256 (mitochondrial 54S ribosomal protein YmL2)
- ANIA_04730 (mitochondrial 37S ribosomal protein uS12m)

Genes annotated directly: involved in, IBA (6):
ANIA_00476, ANIA_02063, ANIA_02080, ANIA_03635, ANIA_04218, rsm25

Further genes annotated to more specific terms (121):
- ANIA_11227 (uncharacterized protein)
- ANIA_04015
- ANIA_02775
- ANIA_04470
- ANIA_03411
- ANIA_01080
- ANIA_10139 (putative RNA binding protein Ligatin/Tma64)
- prt1
- ANIA_10353 (putative serine--tRNA ligase DIA4)
- dbp5 (ATP-dependent RNA helicase DBP5)
- ANIA_01344
- ala1
- ANIA_10182
- ANIA_02734 (60S ribosomal protein uL10)
- nempA
- cpcB (guanine nucleotide-binding protein subunit beta)
- ANIA_01913 (lysine--tRNA ligase KRS1)
- acoB
- ANIA_10829 (uncharacterized protein)
- ANIA_06700
- ANIA_04616 (protein ssz1)
- ANIA_02244 (putative GTP binding protein (Gtp1))
- ANIA_06368 (arginine--tRNA ligase)
- ANIA_09437 (ubiquitin-protein ligase RKR1)
- AN3055
- ANIA_02107 (uncharacterized protein)
- ANIA_00978
- ANIA_10068 (E3 ubiquitin-protein ligase HEL2)
- ANIA_04080 (GTP-binding protein RBG1)
- ANIA_06864
- ANIA_00046 (histidine--tRNA ligase)
- ANIA_00167
- ANIA_05662 (threonine--tRNA ligase THS1)
- ANIA_10459
- ANIA_00057 (tyrosine--tRNA ligase TYS1)
- ANIA_06376 (uncharacterized protein)
- ANIA_06904 (mitochondrial 54S ribosomal protein MRPL51)
- ANIA_03462
- ANIA_05978 (mitochondrial 37S ribosomal protein bS1m)
- ANIA_08867 (serine--tRNA ligase SES1)
- ANIA_01256 (Fe-S cluster-binding ribosome biosynthesis protein)
- ANIA_04530
- ANIA_06067
- nip1
- tif35
- hcr1
- ANIA_10195 (valine--tRNA ligase)
- AN1270
- ANIA_10769 (putative DUF814 domain protein)
- ANIA_10474 (putative cofactor for methionyl- and glutamyl-tRNA synthetases)
- ANIA_07350
- AN4259
- AN7540
- ANIA_07554 (oxidative DNA demethylase)
- ANIA_10175
- ANIA_03702 (leucine--tRNA ligase CDC60)
- ANIA_01083
- ANIA_06253 (phenylalanine--tRNA ligase)
- ANIA_06922
- ANIA_03156
- tif32
- ANIA_03458 (mitochondrial 54S ribosomal protein mL58)
- ANIA_04742
- ANIA_08704 (60S ribosomal protein eL24)
- ANIA_07479 (asparagine--tRNA ligase DED81)
- ANIA_02150 (proline--tRNA ligase)
- ANIA_00936 (threonine--tRNA ligase MST1)
- tif34
- ANIA_08191
- ANIA_08853
- ANIA_10475 (tryptophan--tRNA ligase WRS1)
- AN5954
- ANIA_10393 (isoleucine--tRNA ligase ISM1)
- ANIA_01954 (mitochondrial 37S ribosomal protein RSM24)
- ANIA_06891 (mitochondrial 54S ribosomal protein mL67)
- ANIA_01710 (aspartate--tRNA ligase MSD1)
- ANIA_08794 (mitochondrial 54S ribosomal protein mL57)
- erdS (aspartyl-tRNA synthetase, cytoplasmic)
- ANIA_08800 (cysteine--tRNA ligase)
- ANIA_03595 (mitochondrial 54S ribosomal protein bL31m)
- ANIA_06526 (leucine--tRNA ligase NAM2)
- ded1
- ANIA_07736 (putative C2H2 finger and ankyrin domain protein)
- mef1
- dps1 (aspartate--tRNA ligase dps1)
- ANIA_01084
- ANIA_05738 (methionyl-tRNA formyltransferase)
- ANIA_07699 (mitochondrial 37S ribosomal protein mS45)
- hex1
- ANIA_02992
- mef2
- ANIA_04086 (phenylalanine--tRNA ligase subunit beta)
- ANIA_04954 (mitochondrial 54S ribosomal protein mL40)
- ANIA_03824 (phenylalanine--tRNA ligase subunit alpha)
- int6
- tma22 (putative RNA binding protein Tma22)
- ANIA_07143 (putative ribosome associated DnaJ chaperone Zuotin)
- ANIA_08653 (glutamyl-tRNA(Gln) amidotransferase, subunit A)
- tif6
- ANIA_02238 (putative DnaJ domain protein Psi)
- ANIA_01380 (methionine--tRNA ligase MES1)
- ANIA_10091 (mitochondrial 37S ribosomal protein mS37)
- ANIA_04038
- ANIA_01162
- ANIA_00705 (isoleucine--tRNA ligase ILS1)
- ANIA_00428 (putative lysyl-tRNA synthetase)
- rpp1 (ribosomal protein P1)
- tif1
- ANIA_06488 (tryptophan--tRNA ligase MSW1)
- ANIA_10003 (putative GTP binding protein (GTPBP1))
- ANIA_03865 (methionine--tRNA ligase MSM1)
- ANIA_03073 (asparagine--tRNA ligase SLM5)
- cox5b (cytochrome c oxidase subunit IV)
- ANIA_10535
- ANIA_05721 (transcriptional repressor TCF25 family protein)
- ANIA_06060
- ANIA_11125 (glycine--tRNA ligase)
- ANIA_06330 (elongation factor 2)
- ANIA_09304
- ANIA_07450 (putative mitochondrial respiratory complex I chaperone (Cia84))
- ANIA_01751 (tRNA methyltransferase TRM7)

GO term: translation
The cellular metabolic process in which a protein is formed, using the sequence of a mature mRNA or circRNA molecule to specify the sequence of amino acids in a polypeptide chain. Translation is mediated by the ribosome, and begins with the formation of a ternary complex between aminoacylated initiator methionine tRNA, GTP, and initiation factor 2, which subsequently associates with the small subunit of the ribosome and an mRNA or circRNA. Translation ends with the release of a polypeptide chain from the ribosome.
Identifier: GO:0006412
Synonyms: protein translation
Parent terms: is a macromolecule biosynthetic process; is a protein metabolic process; part of protein biosynthetic process
Child terms with annotated genes: cytoplasmic translation (74); translational initiation (46); translational elongation (26); translational termination (10); tRNA aminoacylation for protein translation (33); mitochondrial translation (41); maintenance of translational fidelity (3)
